Organism: Mus musculus
Source: MSigDB 2026.2.Mm, GO biological process

Members (12):
- Aldh2 (aldehyde dehydrogenase 2, mitochondrial)
- Aldh9a1 (aldehyde dehydrogenase 9, subfamily A1)
- Comt (catechol-O-methyltransferase)
- Dbh (dopamine beta hydroxylase)
- Dio1 (deiodinase, iodothyronine, type I)
- Dio2 (deiodinase, iodothyronine, type II)
- Dio3 (deiodinase, iodothyronine type III)
- Fah (fumarylacetoacetate hydrolase)
- Maoa (monoamine oxidase A)
- Slc6a3 (solute carrier family 6 (neurotransmitter transporter, dopamine), member 3)
- Sult1a1 (sulfotransferase family 1A, phenol-preferring, member 1)
- Tomt (transmembrane O-methyltransferase)

Set: GOBP_PHENOL_CONTAINING_COMPOUND_CATABOLIC_PROCESS
phenol-containing compound catabolic process
Exact source: GO:0019336
